# eRF1 methyltransferase complex

Organism: Saccharomyces cerevisiae S288C
Source: Gene Ontology annotations
Aspect: cellular component
Evidence codes: IBA biological aspect of ancestor; IPI physical interaction

A protein complex required for the methylation of a glutamine (Gln) residue in the protein release factor eRF1. In S. cerevisiae, this complex consists of at least Trm112p and Mtq2p.

Genes annotated directly (2):
- TRM112 (RNA methylation protein TRM112): part of, IPI PMID:17008308; IPI with MTQ2 PMID:17008308
- MTQ2 (S-adenosylmethionine-dependent methyltransferase): part of, IPI PMID:17008308; IPI with TRM112 PMID:17008308; IBA

Identifier: GO:0035657
Synonyms: eRF1 MTase complex
Parent terms: is a methyltransferase complex
